Smad5
Mus musculus, miEAA, miRTarBase mature

microRNAs (14):
- mmu-miR-135a-5p
- mmu-miR-124-3p
- mmu-miR-181a-5p
- mmu-miR-27b-3p
- mmu-miR-23b-3p
- mmu-miR-24-2-5p
- mmu-miR-23a-3p
- mmu-miR-17-5p
- mmu-miR-106b-5p
- mmu-miR-27a-3p
- mmu-miR-24-3p
- mmu-miR-340-5p
- mmu-miR-34c-5p
- mmu-miR-223-3p
